cAMP-dependent protein kinase activity
Bos taurus, Gene Ontology annotations

cAMP-dependent catalysis of the reaction: ATP + a protein = ADP + a phosphoprotein.

Identifier: GO:0004691
Synonyms: 3',5' cAMP-dependent protein kinase activity; 3',5'-cAMP-dependent protein kinase activity; adenosine 3',5'-cyclophosphate-dependent protein kinase activity; cAMP-dependent protein kinase, intrinsic catalyst activity; cyclic AMP-dependent protein kinase activity
Parent terms: is a cyclic nucleotide-dependent protein kinase activity
Aspect: molecular function
Evidence codes: IBA biological aspect of ancestor; IEA electronic annotation; IMP mutant phenotype; ISS sequence or structural similarity

Genes annotated directly (3):
- PRKACA (protein kinase cAMP-activated catalytic subunit alpha): enables, IMP PMID:2040607; IEA; ISS; IBA
- PRKACB (protein kinase cAMP-activated catalytic subunit beta): enables, IEA; ISS; IBA
- LOC505773 (protein kinase cAMP-dependent X-linked catalytic subunit): enables, IBA
